Gene set: PMC7545986-thnov10p11507s2.xlsx-down-regulated In gRNA CasRX-Gene Symbol
Species: Homo sapiens
Database: Enrichr library Rummagene signatures
Study: PMC7545986
Set type: gene sets mined from supplementary tables of open-access papers
Resource: https://rummagene.com/

Labelled down (82):
ST6GALNAC2, TNFSF10, PADI3, TNFSF12-TNFSF13, APH1B, TNFSF12, LRRC24, DHFR, CTAGE15, SERPINA3, TMEM8B, CALHM2, CDKN1C, CD69, ARHGEF25, CTAGE4, CEACAM6, PHGDH, ARHGAP8, BEX2, TNNI3, IFITM3, TMEM92, COL1A1, CTAGE9,
JAK3, SEMA6C, HDAC5, PSG4, TUBB4A, ASS1, PTPRCAP, ADM2, THEMIS2, ACSF2, ABTB1, FOXO4, TNS4, PCDHGB7, PSG3, CTAGE8, ALDOC, DHFR2, MUC3B, PCSK1N, CEACAM1, CDC42EP5, CLSTN3, IGF2, BAIAP3,
MUC3A, CTAGE1, PBXIP1, CITED1, CEACAM5, PRR36, PALM, KRAS, BEX1, PSG9, PSG1, BCAM, PSG6, SCARA5, CEACAM7, DNAJC12, SMIM1, ANG, CX3CL1, MIA2, PSG8, PPP1R1B, TLE2, PSG7, EVI5L,
CTAGE6, IFITM1, SHF, TJP3, TLE5, NXPH4, NNMT
